# MP_PULMONARY_VASCULAR_CONGESTION

Organism: Mus musculus
Source: MSigDB 2026.2.Mm, Mammalian Phenotype Ontology

obstruction of the normal flux of blood within the blood vessel network of the lung resulting in engorgement of pulmonary vessels; frequently precedes pulmonary edema

Members (24):
Ptger4, Lpl, Pnpla2, Abca12, Epha3, Nos3, Runx2, Pdlim7, Pikfyve, Bag5, Tmem38b, Gys1, Abca3, Slit3, Rap1gds1, Tfap2b, Pecam1, Mecom, Ace2, Gbe1, Hey2, Dnm1l, Morf4l1, Adipoq

Exact source: MP:0010018
